Organism: Homo sapiens
Source: Enrichr library TargetScan microRNA 2017
Set type: predicted targets of a microRNA
Resource: http://www.targetscan.org/

Genes (1855):
A1CF, AADAT, AAR2, AASDHPPT, ABAT, ABCB10, ABCC6, ABCG5, ABHD12, ABHD17C, ABHD2, ABHD6, ABI3BP, ABL2, ABLIM1, ABLIM3, ACADSB, ACAP2, ACSL4, ACTR6, ACVR1C, ACYP2, ADAM22, ADAMDEC1, ADARB1,
ADAT1, ADAT2, ADCY7, ADD3, ADGRE2, ADGRF3, ADGRG2, ADGRG6, ADH5, ADNP2, AFF1, AFF4, AGAP11, AGAP4, AGAP5, AGAP6, AGAP9, AGFG1, AGO1, AGPS, AGT, AGXT2, AICDA, AIDA, AIMP1,
AK2, AK3, AK9, AKAP10, AKAP12, AKAP6, AKNA, AKNAD1, ALAD, ALDH1L2, ALDH5A1, ALG10B, ALG13, ALG6, ALKBH8, ALPK1, ALPK3, ANGPT2, ANGPTL5, ANGPTL7, ANK3, ANKLE1, ANKRD12, ANKRD13C, ANKRD18A,
ANKRD20A1, ANKRD20A2P, ANKRD20A3P, ANKRD20A4P, ANKRD29, ANKRD34B, ANKRD44, ANKRD52, ANKS1A, ANKS1B, ANO3, ANP32E, ANTXR1, ANTXR2, ANXA1, ANXA4, AP3M2, APOB, APOBEC2, APOL6, APPBP2, APPL1, AQP4, ARAP2, ARF6,
ARHGAP18, ARHGAP19, ARHGAP29, ARHGAP31, ARHGAP32, ARHGEF15, ARHGEF19, ARHGEF37, ARHGEF38, ARHGEF5, ARID5B, ARIH2OS, ARK2N, ARL13B, ARL2BP, ARL6IP5, ARMC1, ARSB, ARSK, ARTN, AS3MT, ASH2L, ASPH, ASTN1, ASXL2,
ATF3, ATF7, ATG14, ATG4A, ATP11C, ATP2B1, ATP2B2, ATP2C1, ATP5MC3, ATP6V1E2, ATP6V1G2, ATP7B, ATP8B1, ATPAF1, ATRN, ATRX, ATXN10, ATXN3, ATXN7L1, ATXN7L3B, AVIL, AVPR1A, B3GLCT, B3GNT2, B3GNT9,
B4GALT6, BAAT, BACH1, BAG1, BBS1, BBS7, BBX, BCAP29, BCAS3, BCKDHB, BCLAF1, BCOR, BDH1, BDNF, BEND2, BEND4, BICD2, BID, BIRC3, BIVM, BKGD, BLOC1S5, BLOC1S6, BLTP3A, BMP3,
BMP6, BMPR1A, BMPR2, BNC2, BPNT2, BRAP, BRCA1, BRCC3, BRD3, BRI3BP, BRWD1, BRWD3, BTAF1, BTBD10, BTLA, BTN2A1, BTN2A2, BTN3A1, BTN3A2, BTNL3, BTRC, C14orf119, C15orf61, C17orf100, C17orf75,
C18orf63, C1orf21, C1orf226, C1RL, C21orf91, C2orf68, C2orf69, C2orf72, C4orf33, C5orf24, C5orf47, C5orf63, C6orf89, C8orf48, CA5B, CABP4, CACNB2, CACYBP, CADM2, CADPS, CALB1, CALCA, CALCR, CAND1, CAPN7,
CAPRIN1, CARD11, CARD8, CARINH, CASD1, CASK, CASR, CBFA2T2, CBLL1, CBLN1, CBX1, CBX3, CBX5, CCBE1, CCDC102B, CCDC117, CCDC15, CCDC152, CCDC28A, CCDC34, CCDC50, CCDC68, CCDC71L, CCDC80, CCDC88A,
CCDC91, CCL13, CCL5, CCN3, CCNC, CCND1, CCNDBP1, CCNYL1, CCSAP, CCSER1, CCT5, CD151, CD200, CD300C, CD300LD-AS1, CD38, CD58, CD84, CDC123, CDC27, CDC42EP3, CDCA5, CDH13, CDH6, CDK13,
CDK16, CDK6, CDKL2, CDKL4, CDRT15P3, CEACAM7, CELSR1, CENPN, CENPQ, CEP104, CEP19, CEP41, CERKL, CERS6, CFAP57, CFAP65, CFHR3, CFL2, CFLAR, CGGBP1, CH25H, CHCHD3, CHL1, CHML, CHMP2B,
CHN1, CHORDC1, CHP2, CHRDL1, CHRNA3, CHST15, CHTOP, CILK1, CKLF-CMTM1, CLCF1, CLDN1, CLDN12, CLDN18, CLDND1, CLEC12B, CLEC2D, CLEC5A, CLEC6A, CLIC2, CLIC6, CLIP3, CLMN, CLN5, CLSPN, CLTC,
CLU, CLYBL, CMKLR1, CMTM1, CNKSR2, CNKSR3, CNOT4, CNOT6, CNOT7, CNP, CNST, CNTN3, CNTN6, CNTNAP5, COG5, COL1A2, COL4A3, COL6A1, COL6A5, COL8A2, COMMD10, COPS2, COQ10B, COX10, COX15,
CPA3, CPEB3, CPLANE1, CPLX3, CPM, CPPED1, CREB1, CREG2, CRISP2, CRISPLD1, CRK, CRPPA, CRTC3, CS, CSGALNACT1, CSMD2, CSMD3, CSNK1A1L, CSNK1G1, CTCFL, CTDSPL2, CTH, CTSB, CTSO, CTSS,
CTXN2, CTXN3, CUL2, CUL5, CUX2, CXCL3, CXCL5, CXCL9, CYBC1, CYCS, CYP1A2, CYP1B1, CYP20A1, CYP2J2, CYP4A11, CYP4F11, CYTH1, DACH1, DAND5, DBR1, DCAF16, DCAF4L1, DCAF8L1, DCBLD2, DCC,
DCDC1, DCLK1, DCTN3, DCTN4, DCTN5, DCX, DDB2, DDHD1, DDHD2, DDX60L, DEF6, DENND1B, DENND4C, DENND5B, DENND6A, DEPP1, DGKB, DGKE, DHODH, DHRSX, DHX33, DHX34, DHX36, DIAPH3, DIO2,
DIPK2B, DISC1, DLGAP1, DMXL1, DNAAF19, DNAAF9, DNAH5, DNAJC10, DNAJC21, DNAJC3, DNAJC6, DNAL1, DNER, DOK6, DPP8, DPPA4, DPY19L4, DPY30, DRAM2, DSC2, DSG3, DST, DTL, DUOX2, DYNAP,
DYNC1LI2, DYNLT3, DYRK2, DZIP3, E2F5, EBPL, ECM1, EDA, EDC3, EDDM3B, EDEM3, EDN1, EEA1, EEF2, EEF2KMT, EEIG2, EFCAB14, EFCAB5, EHHADH, EID2B, EIF1AY, EIF2AK1, EIF2S2, EIF3A, EIF3E,
EIF3J, EIF4E3, ELAVL2, ELK4, ELL2, ELP3, EMC4, EML1, EML6, ENAH, ENPP5, ENTPD1, EPB41L1, EPB41L5, EPCIP, EPHA7, EPOP, EPS8, ERBB3, ERBB4, ERC1, ERCC6L2, ERI1, ERO1B, ERP44,
ERRFI1, ESCO1, ESR1, ESRRG, ETF1, ETNK1, ETNK2, ETS1, ETV1, ETV5, ETV6, EVC, EXOC1, EXOC8, EXPH5, EXTL3, EYA1, EYS, F11, F5, FAM110B, FAM111B, FAM117A, FAM117B, FAM120C,
FAM135B, FAM167A, FAM169BP, FAM20B, FAM78B, FAM86C1P, FAXC, FBLN5, FBN2, FBXL13, FBXL20, FBXL3, FBXO11, FBXO17, FBXO22, FBXO28, FBXO30, FBXO4, FBXO45, FBXO9, FBXW11, FBXW2, FBXW7, FCGR3B, FDFT1,
FDX1, FECH, FEM1C, FGA, FGF1, FGF12, FIGNL2, FKBP10, FKBP9, FKRP, FKTN, FLG2, FLRT2, FLRT3, FLT1, FLT3, FLVCR2, FMOD, FNDC3B, FOCAD, FOXA1, FOXK2, FOXL2, FOXL2NB, FOXN3,
FOXO3, FREM1, FREM2, FRMD4A, FRMD4B, FRMPD4, FSTL5, FUNDC2, FUT2, FUT4, FUT9, FXR1, FYRD1, FZD7, G2E3, GAB1, GAB3, GABRA4, GABRA6, GABRB2, GABRG1, GADD45A, GALNT15, GAN, GANAB,
GAPVD1, GARIN6, GASK1B, GATAD1, GATAD2B, GBP2, GBP5, GC, GCNT1, GCOM1, GDAP2, GDNF, GFPT1, GHR, GID8, GIT2, GJA3, GJD3, GK5, GLRA3, GLUL, GNA13, GNAI1, GNB4, GNG12,
GNG4, GNL3L, GOPC, GOSR1, GPATCH8, GPBP1, GPC6, GPD2, GPHN, GPR153, GPR158, GPR17, GPR171, GPR179, GPR180, GPR26, GPRIN3, GRB14, GRIA1, GRIN2A, GRIN3A, GRIP1, GRK3, GSDMA, GSTK1,
GSTM3, GTF2A2, GTF3C2, GTPBP10, GUCY1A1, GXYLT1, GYPE, H2AJ, H2AZ1, H2BC12, HACD4, HACE1, HAPLN1, HAPSTR1, HAUS6, HBD, HBP1, HBS1L, HCN1, HDAC1, HDAC2, HDAC4, HDAC8, HDX, HECTD2,
HECW1, HELZ, HEMGN, HGD, HHLA1, HIF3A, HINFP, HIPK2, HLA-DPB1, HLTF, HMGA1, HMGN1, HNRNPH2, HNRNPU, HOMER2, HOOK1, HOOK3, HOXA11, HOXA4, HOXC13, HOXC8, HPS3, HS6ST2, HS6ST3, HSBP1,
HSD11B1, HSD17B11, HSF2, HSPA12A, HSPA13, HSPA5, HYCC1, IBA57, ICA1L, IFI44L, IFIT3, IFT54, IGDCC3, IGF1, IGF2BP1, IGFBP5, IKBIP, IKBKG, IL16, IL17RD, IL1A, IL20RA, IL33, IL33R, IL6R,
IL6ST, IMPA1, IMPG2, INMT, INO80C, INO80D, INPP4A, INPP5B, INSL3, INTS6, IPMK, IPO9, IQSEC1, IREB2, IRGQ, ITGA4, ITGAD, ITGAE, ITGAM, ITPR2, ITPRID2, JADE1, JADE2, JAG1, JARID2,
JCAD, JPH2, JPT1, KANSL1L, KAT2B, KBTBD3, KBTBD6, KBTBD8, KCNA7, KCNC1, KCND2, KCNG3, KCNJ10, KCNJ16, KCNJ5, KCNJ5-AS1, KCNK1, KCNK15, KCNK3, KCNK5, KCNMA1, KCNQ3, KCTD12, KCTD20, KCTD7,
KDELR2, KDSR, KHDC4, KIAA0408, KIAA0825, KIAA1549, KIF11, KIF13B, KIF1B, KIF1C, KIF2A, KIT, KITLG, KLB, KLF12, KLF13, KLF3, KLF6, KLHL1, KLHL13, KLHL26, KLHL29, KLHL31, KLHL32, KLHL5,
KLHL6, KLHL8, KLRC4-KLRK1, KLRG1, KLRK1, KMT2A, KPNA1, KPNA4, KPNB1, KRAS, KRT40, KRTAP4-2, KRTDAP, KYNU, LACC1, LACTB2, LAMC2, LAMTOR3, LARP1, LARP4, LARP4B, LDAH, LDLRAD4, LEKR1, LEP,
LEPR, LGALSL, LGSN, LHFPL2, LHFPL3, LIFR, LIN28B, LINC01465, LINC02872, LINC02915, LINC03124, LIPA, LMBRD1, LMO3, LMO7, LMX1A, LNPK, LNX1, LNX2, LOX, LOXHD1, LPAR1, LPAR5, LRP11, LRP2BP,
LRP6, LRP8, LRPPRC, LRRC10, LRRC19, LRRC40, LRRC55, LRRC59, LRRC75A, LRRC8B, LRRFIP1, LRRIQ3, LRRTM2, LRRTM3, LTBP2, LURAP1L, LUZP1, LUZP2, LY6S-AS1, LYPD1, LYPD6, LYPLA1, LYPLAL1, LYRM7, LYRM9,
LYSMD2, LYST, M1AP, MAB21L3, MACROD2, MAGEB2, MAGEB3, MAGI3, MAGT1, MAMDC2, MAML3, MANEAL, MAOA, MAP2, MAP2K3, MAP3K5, MAP7D2, MAP7D3, MAP9, MAPK1, MARCHF11, MARCKS, MAST4, MATN3, MAU2,
MBD4, MBNL3, MBP, MBTPS2, MCF2L, MCFD2, MCM4, MCPH1, MCUR1, MDFIC, MDM2, MECP2, MED12L, MED20, MED9, MEDAG, MEGF10, MEIS2, MESD, METTL13, METTL15, METTL21A, METTL9, MEX3B, MEX3C,
MFAP5, MGAT4A, MIEF1, MIGA1, MIS12, MIS18BP1, MITF, MLANA, MMAA, MMP12, MND1, MOB1B, MORC3, MPC2, MPPED2, MRE11, MROH9, MRPL3, MRPL58, MSI2, MSMO1, MSRB2, MTAP, MTCL3, MTDH,
MTERF1, MTFR1, MTMR7, MTMR9, MTO1, MTPAP, MTR, MTRF1, MTRF1L, MTRFR, MTX3, MUC15, MUC16, MXI1, MYF5, MYLIP, MYLK, MYO10, MYO1F, MYO5B, MYO5C, MYOZ3, MYRIP, MYSM1, MZT1,
N4BP2L1, NAA30, NAA38, NAA50, NAIP, NALF2, NAMPT, NANP, NAP1L1, NARS1, NAV2, NCBP2, NCOA7, NCOR1, NDFIP2, NDUFA5, NEDD1, NEDD4L, NEDD9, NEGR1, NEK3, NET1, NETO1, NEUROD4, NEXMIF,
NF1, NFASC, NFAT5, NHLRC2, NIBAN1, NKD1, NKTR, NLRP3, NOL10, NOL4, NOS3, NPHP1, NPLOC4, NR1D2, NRG4, NRSN2, NRXN1, NSD3, NSRP1, NSUN4, NT5E, NUBPL, NUDCD2, NUDT16, NUFIP2,
NUMA1, NUP43, NXPE3, OAS3, OCLN, OCRL, ODF2L, ODR4, OGN, OLA1, OMD, OPCML, ORAI2, ORC4, ORMDL1, OSBPL11, OSBPL6, OSER1, OSGEPL1, OSGIN2, OTUD3, OTUD7B, OTULIN, P2RX1, PABIR2,
PABPC5, PACSIN1, PAG1, PAK3, PAK6-AS1, PALLD, PALM, PAN2, PAN3, PANK1, PAPOLG, PAPPA, PAQR5, PAQR8, PAQR9, PARP8, PARP9, PATE4, PATZ1, PAX6, PAX7, PAX8, PCDH11X, PCDH15, PCDH17,
PCDH18, PCDH19, PCDH7, PCDHB11, PCGF3, PCK1, PCLO, PCMT1, PCP4L1, PCSK6, PCYOX1, PCYT1B, PDCD2, PDE10A, PDE4D, PDE6A, PDE7A, PDE8A, PDE8B, PDGFA, PDGFRA, PDHA1, PDHX, PDIA3, PDLIM5,
PDPR, PDS5A, PDS5B, PDSS2, PDXDC1, PDZD11, PDZD2, PEDS1-UBE2V1, PELI2, PERP, PEX10, PEX13, PEX5, PEX5L, PFN2, PGGT1B, PGM2L1, PGM3, PGRMC2, PHACTR1, PHACTR2, PHACTR4, PHB1, PHF6, PHLDB1,
PHLPP2, PI15, PI4K2B, PIAS2, PIGK, PIGP, PIGW, PIK3AP1, PIK3C2B, PIK3R1, PIK3R3, PIP5K1C, PITX1, PIWIL1, PKD2, PKHD1, PKN2, PKNOX2, PLA2R1, PLAC4, PLAC8, PLAG1, PLCB4, PLCXD3, PLD5,
PLEKHA2, PLEKHA5, PLEKHA8, PLEKHH1, PLEKHM3, PLK4, PLN, PLPP3, PLPP5, PLSCR1, PM20D1, PMEPA1, PMFBP1, PNMA1, PNN, PNPLA4, POF1B, POGLUT1, POLR1F, POLR2M, POLR3B, POM121, POM121C, PON1, POU3F2,
PPARGC1B, PPAT, PPFIA1, PPFIA2, PPHLN1, PPIF, PPIL1, PPM1A, PPP1CB, PPP1R12A, PPP1R12B, PPP1R14C, PPP1R3B, PPP2CA, PPP6C, PPT1, PRDM10, PREPL, PRKAA1, PRKAA2, PRKCE, PRKCQ, PRKD3, PRKX, PRLR,
PRMT2, PRP4K, PRPF19, PRPF38A, PRPF40A, PRR18, PRR23C, PRRC2C, PRRG4, PRRX1, PRSS12, PSG1, PSG4, PSG7, PSG8, PSMB2, PSMF1, PTAR1, PTBP2, PTBP3, PTCH2, PTEN, PTER, PTGER3, PTGS1,
PTHLH, PTP4A1, PTPN3, PTPRB, PTPRT, PTTG1IP, PUM1, PURB, PURG, PUS10, PUS7L, PVR, PXMP4, QKI, QRFPR, QSER1, R3HCC1, RAB22A, RAB27A, RAB31, RAB3IP, RAB4B, RAB5A, RAB6C, RAB8B,
RAB9B, RABEP1, RABIF, RABL6, RAD23B, RAD52, RALBP1, RALGPS2, RANBP10, RANBP6, RAP2A, RAP2B, RASAL2, RASGEF1A, RASGRF1, RASSF2, RAX, RB1, RBBP9, RBFOX1, RBM12B, RBM15B, RBM33, RBMS2, RBMS3,
RCOR1, RDX, RECK, RECQL, RECQL5, REPS1, REPS2, REV3L, REXO1L1P, RGMB, RGS6, RHOBTB1, RHOH, RIC3, RIMBP3, RIMBP3B, RIMBP3C, RIMOC1, RIMS1, RINL, RIOK1, RIOX2, RITA1, RLIM, RMI2,
RMND5A, RNASEH2C, RNF11, RNF114, RNF125, RNF128, RNF157, RNF170, RNF180, RNF8, ROBO4, RORA, RORB, RPE, RPGRIP1, RPL10, RPL15, RPL36A-HNRNPH2, RPL41, RPP14, RPP30, RRP7A, RSPO1, RTKN2, RTL8B,
RTN1, RTN4IP1, RTRAF, RUNX1, RUNX1T1, RUNX2, RUNX3, RYBP, S100A11P1, SAMD10, SAMD12, SAMD4A, SAMD8, SANBR, SAP130, SAR1B, SASH1, SBNO1, SC5D, SCAI, SCAMP5, SCAP, SCN1A, SCN2A, SCN3B,
SCN9A, SDC3, SDHC, SEC14L3, SEC22C, SEC24A, SEC24D, SEC62, SEC63, SELENOI, SELENOP, SELL, SEPTIN11, SEPTIN2, SEPTIN8, SERAC1, SERF2, SERPINA10, SERPINB8, SERPINB9, SERTM1, SESTD1, SETD1B, SETD5, SF3A1,
SFXN5, SGCD, SGPP1, SGSM1, SGTB, SH2D2A, SH3BP4, SH3PXD2A, SHANK2, SHB, SHC3, SHISA7, SHPRH, SIDT1, SIGLEC10, SIK1, SIN3A, SIRT2, SIX3, SKIDA1, SKP1, SLAIN2, SLAMF7, SLAMF8, SLC10A2,
SLC16A4, SLC19A4P, SLC20A2, SLC22A15, SLC25A23, SLC25A40, SLC26A2, SLC28A3, SLC2A10, SLC2A13, SLC2A4, SLC30A7, SLC30A9, SLC33A1, SLC35D3, SLC35G1, SLC36A2, SLC37A3, SLC38A1, SLC39A10, SLC4A1AP, SLC4A4, SLC4A7, SLC5A2, SLC5A3,
SLC5A6, SLC66A1LP, SLC6A15, SLC7A14, SLC7A5, SLCO4C1, SLITRK4, SLITRK6, SMAD2, SMC1A, SMIM12, SMIM20, SMIM43, SNN, SNRPD1, SNTB1, SNTB2, SNX1, SNX10, SNX13, SNX17, SOAT1, SOBP, SOCS4, SOCS6,
SON, SORBS1, SORT1, SOS1, SP100, SP3, SPAG9, SPATA6, SPATA6L, SPDYA, SPIN1, SPIN3, SPOCK3, SPOPL, SPRED2, SPRY3, SPRY4, SQLE, SRGAP1, SRP72, SRPK1, SRPK2, SRPX, SRR, SRSF1,
SRSF10, SRSF5, SSR1, SSTR2, SSX2IP, ST13, ST6GAL2, ST8SIA3, STAG2, STAMBP, STARD13, STAT1, STC1, STK24, STK26, STMN2, STOML3, STRN, STX2, STX3, STX7, STXBP4, STXBP5L, STYX, SUB1,
SULT2A1, SUPT16H, SUSD1, SUSD4, SV2B, SYNPR, SYPL1, SYT11, SYT14, SYT7, TAB2, TADA2B, TAF13, TAF1L, TAF2, TAFA5, TAFAZZIN, TAL1, TANC1, TAOK1, TAS2R20, TBC1D15, TBC1D8B, TBL1X, TBR1,
TC2N, TCAIM, TCF12, TCF24, TCHP, TECPR2, TENM1, TENT5D, TESK2, TET2, TET3, TFDP2, TFEC, TGFB2, TGFBI, TGFBR1, TGM4, THAP11, THAP2, THBD, THBS4, THEM4, THEMIS2, THOC7, THSD4,
THSD7A, TIAL1, TIGAR, TIMM17A, TLDC2, TLR7, TM4SF18, TMA7, TMC7, TMC8, TMCC3, TMCO1, TMCO6, TMED2, TMED5, TMED7, TMEM106B, TMEM108, TMEM117, TMEM127, TMEM135, TMEM139, TMEM143, TMEM167B, TMEM17,
TMEM174, TMEM182, TMEM183A, TMEM184C, TMEM192, TMEM196, TMEM212, TMEM236, TMEM248, TMEM254, TMEM26, TMEM260, TMEM263, TMEM35B, TMEM65, TMEM87A, TMIE, TMLHE, TMOD2, TMPO, TMPRSS11A, TMPRSS11BNL, TMTC2, TMTC3, TMX1,
TMX4, TNFRSF21, TNFSF10, TNFSF15, TNPO1, TNRC6B, TOR1AIP2, TOR1B, TOX4, TP63, TPH2, TPM3, TPM4, TPRG1, TRAF6, TRDMT1, TREM1, TREML4, TRH, TRIM14, TRIM36, TRIM38, TRIM4, TRIM44, TRIM55,
TRIM59, TRIM61, TRIM66, TRIP11, TRIQK, TRMT11, TRMT5, TRPM7, TRPM8, TRUB1, TSBP1, TSPAN11, TSPAN2, TTBK1, TTC13, TTC19, TTC22, TTC23, TTC33, TTYH3, TUBGCP3, TUSC2, TVP23C, TWF1, TWIST1,
TXLNB, TXNDC17, TXNL1, UBA6, UBASH3B, UBE2B, UBE2D4, UBE2H, UBE2J1, UBE2V1, UBE2W, UBE3A, UBE3C, UBE4B, UBIAD1, UBQLN3, UBR3, UBTD2, UBXN2B, UCHL5, UCP3, UHMK1, ULBP1, UNC119B, UNC13C,
UNC79, UQCC1, UQCR10, UQCRQ, USH2A, USP3, USP32, USP33, USP37, USP45, USP6NL, USP8, USP9X, UTP11, UTRN, VANGL1, VCF2, VCL, VEPH1, VEZT, VMA22, VNN1, VPS13A, VPS13B, VPS41,
VPS50, VWA3A, VWA8, VXN, WAC, WASF3, WASHC4, WASL, WDHD1, WDR26, WDR33, WDR35, WDR44, WDR89, WFDC13, WIPI1, WSB2, WWC2, WWP1, WWTR1, XCL1, XIAP, XK, XPNPEP3, XPO7,
XPR1, XRRA1, YES1, YIPF6, YKT6, YTHDF3, YWHAH-AS1, ZBP1, ZBTB1, ZBTB14, ZBTB21, ZBTB32, ZBTB40, ZBTB41, ZBTB44, ZBTB49, ZBTB8A, ZC3H12D, ZC3H6, ZC3H8, ZCCHC14, ZCCHC2, ZDBF2, ZDHHC13, ZDHHC15,
ZDHHC17, ZDHHC2, ZDHHC20, ZDHHC22, ZDHHC3, ZEB1, ZFP14, ZFX, ZHX3, ZIC1, ZIC3, ZKSCAN3, ZKSCAN5, ZKSCAN8, ZMAT3, ZMPSTE24, ZMYM1, ZMYM4, ZNF10, ZNF106, ZNF117, ZNF121, ZNF16, ZNF180, ZNF181,
ZNF182, ZNF2, ZNF208, ZNF217, ZNF229, ZNF236, ZNF24, ZNF250, ZNF26, ZNF260, ZNF264, ZNF280B, ZNF286A, ZNF286B, ZNF304, ZNF318, ZNF333, ZNF33A, ZNF33B, ZNF350, ZNF354C, ZNF365, ZNF37A, ZNF396, ZNF415,
ZNF431, ZNF442, ZNF445, ZNF468, ZNF480, ZNF493, ZNF512, ZNF512B, ZNF518A, ZNF521, ZNF529, ZNF562, ZNF568, ZNF582, ZNF583, ZNF585A, ZNF585B, ZNF594, ZNF596, ZNF613, ZNF614, ZNF622, ZNF626, ZNF627, ZNF629,
ZNF639, ZNF652, ZNF655, ZNF658, ZNF674, ZNF677, ZNF681, ZNF701, ZNF704, ZNF709, ZNF714, ZNF740, ZNF750, ZNF761, ZNF765, ZNF772, ZNF780A, ZNF780B, ZNF792, ZNF804A, ZNF813, ZNF83, ZNF84, ZNF850, ZNF880,
ZNF92, ZSCAN22, ZSCAN30, ZXDC, ZYG11B

Gene set: hsa-miR-584
